Organism: Homo sapiens
Source: Enrichr library COMPARTMENTS Curated 2025
Set type: proteins located in a subcellular compartment
Resource: https://compartments.jensenlab.org/Search

Genes (176):
ADAR, ALYREF, API5, AQR, BCAS2, BUD13, BUD31, CACTIN, CASC3, CCDC12, CDC40, CDC5L, CIRBP, CLNS1A, CRNKL1, CTNNBL1, CWC15, CWC22, CWC25, CWC27, CWF19L1, CWF19L2, DDX23, DDX39B, DDX41,
DDX42, DDX46, DDX5, DHX15, DHX16, DHX32, DHX35, DHX38, DHX8, DNAJC17, DNAJC5, DQX1, EFTUD2, EIF4A3, ESS2, FRG1, GCFC2, GPATCH1, GPKOW, HNRNPA1, HNRNPA1L2, HNRNPA1L3, HNRNPA2B1, HNRNPA3, HNRNPC,
HNRNPDL, HNRNPF, HNRNPH1, HNRNPH3, HNRNPK, HNRNPM, HNRNPR, HNRNPU, HSPA8, HTATSF1, ISY1-RAB43, IVNS1ABP, KCNN4, LSM2, LSM3, LSM4, LSM5, LSM6, LSM7, LSM8, LUC7L, LUC7L2, LUC7L3, MAGOHB, MFAP1,
MTREX, PABPC1, PDCD7, PHF5A, PLRG1, PNN, PPIE, PPIH, PPIL1, PPIL2, PPIL3, PPWD1, PRP4K, PRPF18, PRPF19, PRPF3, PRPF31, PRPF38A, PRPF38B, PRPF39, PRPF4, PRPF40A, PRPF40B, PRPF6, PRPF8,
RALY, RBM22, RBM3, RBM41, RBM44, RBM5, RBM8A, RBMX, RBMX2, RBMXL1, RBMY1B, RBMY1D, RBMY1E, RBMY1F, RBMY1J, RNF113A, RNF113B, RNPC3, SART1, SF1, SF3A1, SF3A2, SF3A3, SF3B1, SF3B2,
SF3B3, SF3B4, SF3B5, SF3B6, SLU7, SMU1, SNIP1, SNRNP200, SNRNP25, SNRNP35, SNRNP40, SNRNP48, SNRNP70, SNRPA, SNRPA1, SNRPB, SNRPB2, SNRPC, SNRPD2, SNRPD3, SNRPE, SNRPF, SNRPG, SNRPN, SNU13,
SNW1, SRRM1, SRRM2, SRSF1, SYF2, SYNCRIP, TFIP11, TRA2A, TRA2B, TXNL4A, TXNL4B, U2AF1, U2AF1L4, U2AF2, UPF1, WBP4, WDR83, XAB2, YBX1, YJU2, YJU2B, ZCCHC8, ZCRB1, ZMAT2, ZMAT5,
ZRSR2

Gene list: SPLICEOSOMAL COMPLEX
